Gene set: Decreased Circulating Potassium Level MP:0005628
Species: Mus musculus
Database: Enrichr library MGI Mammalian Phenotype Level 4 2024
Set type: genes associated with a phenotype
Resource: http://www.informatics.jax.org/

Genes (35):
- Rhcg (Rh family C glycoprotein)
- Tgfb1 (transforming growth factor, beta 1)
- Phex (phosphate regulating endopeptidase homolog, X-linked)
- Phb1 (prohibitin 1)
- Hsd11b2 (hydroxysteroid 11-beta dehydrogenase 2)
- Dusp4 (dual specificity phosphatase 4)
- Gstcd (glutathione S-transferase, C-terminal domain containing)
- Slc25a21 (solute carrier family 25 (mitochondrial oxodicarboxylate carrier), member 21)
- Ralgapb (Ral GTPase activating protein, beta subunit (non-catalytic))
- Pycr2 (pyrroline-5-carboxylate reductase family, member 2)
- Pitpnm1 (phosphatidylinositol transfer protein, membrane-associated 1)
- Myl12a (myosin, light chain 12A, regulatory, non-sarcomeric)
- Ttll3 (tubulin tyrosine ligase-like family, member 3)
- Optn (optineurin)
- Sms (spermine synthase)
- Chd7 (chromodomain helicase DNA binding protein 7)
- Atp12a (ATPase, H+/K+ transporting, nongastric, alpha polypeptide)
- Brpf3 (bromodomain and PHD finger containing, 3)
- Stk39 (serine/threonine kinase 39)
- Slc26a3 (solute carrier family 26, member 3)
- Cdkl2 (cyclin dependent kinase like 2)
- Clcnka (chloride channel, voltage-sensitive Ka)
- Ak7 (adenylate kinase 7)
- Pdgfd (platelet-derived growth factor, D polypeptide)
- Il13ra2 (interleukin 13 receptor, alpha 2)
- Cps1 (carbamoyl-phosphate synthetase 1)
- Snx5 (sorting nexin 5)
- ABCA17P
- Tmem68 (transmembrane protein 68)
- Myo6 (myosin VI)
- Ly6g6d (lymphocyte antigen 6 family member G6D)
- Pstpip1 (proline-serine-threonine phosphatase-interacting protein 1)
- Ppp2r2b (protein phosphatase 2, regulatory subunit B, beta)
- Adamts16 (ADAM metallopeptidase with thrombospondin type 1 motif 16)
- Sik3 (SIK family kinase 3)
